# carboxylic acid metabolic process

Organism: Homo sapiens
Source: miEAA, miRPathDB GO Biological process mature

microRNAs (15):
hsa-miR-125b-5p hsa-miR-615-3p hsa-miR-155-5p hsa-miR-193b-3p hsa-miR-200a-3p hsa-miR-331-3p hsa-miR-425-3p hsa-miR-125a-5p hsa-miR-199a-3p hsa-miR-22-3p hsa-miR-3177-3p hsa-miR-324-5p hsa-miR-92a-3p hsa-miR-34a-5p hsa-miR-33a-5p
